Organism: Danio rerio
Source: Alliance of Genome Resources disease annotations
Evidence codes: IEA electronic annotation

Associated genes (10):
- ambra1a (autophagy and beclin 1 regulator 1a): marker via orthology, IEA based on AMBRA1 (Hsa)
- ambra1b (autophagy and beclin 1 regulator 1b): marker via orthology, IEA based on AMBRA1 (Hsa)
- coq2 (coenzyme Q2, polyprenyltransferase): implicated via orthology, IEA based on COQ2 (Hsa); IEA based on COQ2 (Sce)
- dre-mir-96 (microRNA 96): marker via orthology, IEA based on MIR96 (Hsa)
- fas (Fas cell surface death receptor): marker via orthology, IEA based on FAS (Hsa)
- igf2a (insulin like growth factor 2a): marker via orthology, IEA based on IGF2 (Hsa)
- igf2b (insulin like growth factor 2b): marker via orthology, IEA based on IGF2 (Hsa)
- slc1a1 (solute carrier family 1 member 1): marker via orthology, IEA based on SLC1A1 (Hsa)
- slc6a6a (solute carrier family 6 member 6a): marker via orthology, IEA based on SLC6A6 (Hsa)
- slc6a6b (solute carrier family 6 member 6b): marker via orthology, IEA based on SLC6A6 (Hsa)

Further genes annotated to more specific terms (13):
- aptx (aprataxin)
- atp2b3a (ATPase plasma membrane Ca2+ transporting 3a)
- atp2b3b (ATPase plasma membrane Ca2+ transporting 3b)
- atxn1a (ataxin 1a)
- atxn1b (ataxin 1b)
- atxn2 (ataxin 2)
- atxn2l (ataxin 2 like)
- atxn7l1 (ataxin 7 like 1)
- nup62l (nucleoporin 62 like)
- pde10a (phosphodiesterase 10A)
- tbp (TATA box binding protein)
- tbpl2 (TATA box binding protein like 2)
- vac14 (vac14 homolog (S. cerevisiae))

Disease: multiple system atrophy
A syndrome complex composed of three conditions which represent clinical variants of the same disease process: STRIATONIGRAL DEGENERATION; SHY-DRAGER SYNDROME; and the sporadic form of OLIVOPONTOCEREBELLAR ATROPHIES. Clinical features include autonomic, cerebellar, and basal ganglia dysfunction. Pathologic examination reveals atrophy of the basal ganglia, cerebellum, pons, and medulla, with prominent loss of autonomic neurons in the brain stem and spinal cord. (From Adams et al., Principles of Neurology, 6th ed, p1076; Baillieres Clin Neurol 1997 Apr;6(1):187-204; Med Clin North Am 1999 Mar;83(2):381-92)
Identifier: DOID:4752
Synonyms: multiple system atrophies; multiple system atrophy syndrome; multisystem atrophies; multisystem atrophy; multisystemic atrophy
Parent terms: is a synucleinopathy; is a neurodegenerative disease; is a syndrome; is a movement disease; is a basal ganglia disease; is a Primary Dysautonomias
Child terms with annotated genes: striatal degeneration 2 (1); olivopontocerebellar atrophy (10); striatonigral degeneration (2)
